# GOCC_TRANSCRIPTION_EXPORT_COMPLEX

Organism: Homo sapiens
Source: MSigDB 2026.2.Hs, GO cellular component

transcription export complex

Members (18):
- THOC7 (THO complex subunit 7)
- ERH (ERH mRNA splicing and mitosis factor)
- LUZP4 (leucine zipper protein 4)
- DDX39A (DExD-box helicase 39A)
- CHTOP (chromatin target of PRMT1)
- THOC3 (THO complex subunit 3)
- THOC5 (THO complex subunit 5)
- THOC6 (THO complex subunit 6)
- THOC2 (THO complex subunit 2)
- ZC3H11A (zinc finger CCCH-type containing 11A)
- FYTTD1 (forty-two-three domain containing 1)
- NXF1 (nuclear RNA export factor 1)
- ALYREF (Aly/REF export factor)
- NCBP3 (nuclear cap binding subunit 3)
- SARNP (SAP domain containing ribonucleoprotein)
- DDX39B (DExD-box helicase 39B)
- POLDIP3 (DNA polymerase delta interacting protein 3)
- THOC1 (THO complex subunit 1)

Exact source: GO:0000346
